Organism: Caenorhabditis elegans
Source: WormBase anatomy annotations

Genes expressed here (7):
- nhr-2 (Nuclear hormone receptor family member nhr-2): uncertain, WBPaper00002779
- hcp-3 (Histone H3-like centromeric protein hcp-3): uncertain, WBPaper00005281
- pes-1 (Forkhead box protein pes-1): WBPaper00001926
- elt-6 (Transcription factor elt-6): WBPaper00040986; WBPaper00004833
- ten-1 (EGF-like domain-containing protein;Teneurin-1;Tox-GHH domain-containing protein): WBPaper00025239
- hlh-2 (Helix-loop-helix protein hlh-2): WBPaper00002826
- egl-18 (Putative transcription factor egl-18): WBPaper00004833

Genes expressed here: WBPaper00040986 (34):
attf-2, C25D7.10, C50F7.5, cdc-5L, ceh-21, ceh-41, cnd-1, dhhc-10, dpl-1, dsl-1, eef-1A.1, egl-27, F16B12.6, fkh-4, gadr-1, hmg-1.2, lin-26, lir-2, moe-3, myrf-2, nfyb-1, nhr-171, nhr-25, nhr-57, pax-3,
pbrm-1, R144.3, rbm-26, saeg-2, sdz-28, sma-9, sup-37, swsn-7, T22C8.3

Structure: ABplaappa
embryonic cell
Identifier: WBbt:0006519
Parent terms: is a embryonic cell
